Set: TFIIH transcription factor complex
Species: Homo sapiens
Database: Harmonizome dataset CORUM Protein Complexes
Link: http://mips.helmholtz-muenchen.de/genre/proj/corum/complexdetails.html?id=107
Set type: protein complex
Association: protein-protein complex associations from curated complexes
Measurement: association by literature curation

Genes (10):
ERCC3, GTF2H3, GTF2H1, GTF2H2, GTF2H4, CCNH, ERCC2, CDK7, MNAT1, GTF2H5
